Organism: Homo sapiens
Source: Harmonizome dataset DisGeNET Gene-Disease Associations
Set type: disease
Association: gene-disease associations curated from genetic association studies
Measurement: genetic association by data aggregation from genome-wide association and other genetic association studies

Genes (33):
- ALPP (alkaline phosphatase, placental)
- ASRGL1 (asparaginase and isoaspartyl peptidase 1)
- ATP1A3 (ATPase Na+/K+ transporting subunit alpha 3)
- ATRNL1 (attractin like 1)
- AXIN2 (axin 2)
- BBS9 (Bardet-Biedl syndrome 9)
- BMP2 (bone morphogenetic protein 2)
- CCL27 (C-C motif chemokine ligand 27)
- CDC45 (cell division cycle 45)
- DPF2 (double PHD fingers 2)
- ERF (ETS2 repressor factor)
- FGFR1 (fibroblast growth factor receptor 1)
- FGFR2 (fibroblast growth factor receptor 2)
- GLI3 (GLI family zinc finger 3)
- GNAS (GNAS complex locus)
- H3-3A (H3.3 histone A)
- HNRNPK (heterogeneous nuclear ribonucleoprotein K)
- IFT122 (intraflagellar transport 122)
- IL11RA (interleukin 11 receptor subunit alpha)
- KRAS (KRas proto-oncogene, GTPase)
- MSX2 (msh homeobox 2)
- NAT10 (N-acetyltransferase 10)
- NELL1 (neural EGFL like 1)
- PDLIM3 (PDZ and LIM domain 3)
- RAB23 (RAB23, member RAS oncogene family)
- RECQL4 (RecQ like helicase 4)
- SLPI (secretory leukocyte peptidase inhibitor)
- SON (SON DNA and RNA binding protein)
- TBC1D24 (TBC1 domain family member 24)
- TERT (telomerase reverse transcriptase)
- TSPEAR (thrombospondin type laminin G domain and EAR repeats)
- TWIST1 (twist family bHLH transcription factor 1)
- ZIC1 (Zic family zinc finger 1)

Set: Sagittal Craniosynostosis
A kind of craniosynostosis affecting the sagittal suture. (Human Phenotype Ontology, HP_0004442)
Link: https://www.disgenet.org/browser/0/1/0/C0432123
